Organism: Candida parapsilosis CDC317
Source: Gene Ontology annotations
Aspect: biological process
Evidence codes: IEA electronic annotation

Genes annotated directly (2):
- LRO1 (phospholipid:diacylglycerol acyltransferase): acts upstream of or within, IEA
- ARE2 (sterol acyltransferase): acts upstream of or within, IEA

GO term: lipid droplet formation
A process that results in the assembly, arrangement of constituent parts of a lipid droplet.
Identifier: GO:0140042
Synonyms: adiposome formation; lipid body formation; lipid particle formation
Parent terms: is a lipid droplet organization; is a membraneless organelle assembly; part of lipid storage
